piP-body
Danio rerio, Gene Ontology annotations

A P granule that contains the PIWIL4-TDRD9 module, a set of proteins that act in the secondary piRNA pathway.

Identifier: GO:0071547
Parent terms: is a P granule
Aspect: cellular component
Evidence codes: ISS sequence or structural similarity

Genes annotated directly (1):
- tdrd9 (tudor domain containing 9): located in, ISS
